Gene list: TG(20:3n6/o-18:0/18:4(6Z,9Z,12Z,15Z))
Species: Homo sapiens
Database: Harmonizome dataset HMDB Metabolites of Enzymes
Link: http://www.hmdb.ca/metabolites/HMDB54007
Set type: metabolite
Association: protein-metabolite associations by manual literature curation
Measurement: association by literature curation

Genes (34):
CPT1B CEL APOC3 PLB1 APOE MOGAT3 LIPG APOA4 LIPE MTTP CES1 APOA1 PNLIPRP2 PNLIPRP1 MOGAT1 CD36 DGAT1 DGAT2 PNPLA3 CPT1A LIPF SLC27A1 PNPLA4 LPL CETP
MOGAT2 APOA5 CPT2 P4HB MGLL APOB PNLIP LIPC LIPA
